# EGF-like calcium-binding domain

Organism: Caenorhabditis elegans
Source: WormEnrichr library InterPro Domains 2019
Set type: genes whose proteins contain a domain or belong to a family

Genes (14):
- glp-1 (glp-1/Notch intracellular domain)
- unc-52 (Basement membrane proteoglycan;Basement membrane-specific heparan sulfate proteoglycan core protein;Ig-like domain-containing protein)
- spe-9 (Sperm transmembrane protein 9)
- mup-4 (Transmembrane matrix receptor MUP-4)
- eat-20 (Abnormal pharyngeal pumping eat-20)
- slt-1 (Slit homolog 1 protein)
- nas-39 (Zinc metalloproteinase nas-39)
- dig-1 (Mesocentin)
- lin-12 (lin-12/Notch intracellular domain)
- lrp-1 (Low-density lipoprotein receptor-related protein)
- mua-3 (Transmembrane cell adhesion receptor mua-3)
- cdh-4 (Cadherin-4)
- fbl-1 (Fibulin-1)
- dex-1 (Dendrite extension defective protein 1)
